Organism: Homo sapiens
Source: Harmonizome dataset COMPARTMENTS Curated Protein Localization Evidence Scores
Set type: cellular component
Association: protein-cellular component associations by integrating evidence from manual literature curation
Measurement: association by literature curation

Genes (27):
HLA-DQB2, HLA-DRA, HLA-DMA, HLA-DPA1, HLA-DOB, HLA-DOA, HLA-DRB1, HLA-A, HLA-DMB, HLA-DPB1, HLA-DRB3, HLA-DRB4, HLA-DRB5, HLA-E, HLA-C, MR1, HLA-DQB3, HFE, HLA-B, HLA-G, HLA-F, HLA-DQA1, HLA-DQA2, B2M, HLA-DQB1,
CD74, AZGP1

Set: mhc protein complex
A transmembrane protein complex composed of an MHC alpha chain and, in most cases, either an MHC class II beta chain or an invariant beta2-microglobin chain, and with or without a bound peptide, lipid, or polysaccharide antigen. (Gene Ontology, GO_0042611)
